decreased size of the distal tubule
Xenopus laevis, Xenbase phenotype annotations

An abnormal reduction in the size of the distal tubule.

Identifier: XPO:0128622
Synonyms: abnormally small distal tubule

Genes whose perturbation gives this phenotype (6):
- invs.L (inversin L homeolog): morpholino injection PMID:21059920
- ssbp2.S (single-stranded DNA binding protein 2 S homeolog): morpholino injection PMID:37794075
- cdknx.L (cyclin-dependent kinase inhibitor xic1 L homeolog): mRNA injection PMID:20539739
- cdkn1a.L (cyclin-dependent kinase inhibitor 1A L homeolog): mRNA injection PMID:20539739
- ssbp2.L (single-stranded DNA binding protein 2 L homeolog): morpholino injection PMID:37794075
- invs.S (inversin S homeolog): morpholino injection PMID:21059920
